Organism: Homo sapiens
Source: Enrichr library GO Molecular Function 2026
Set type: genes annotated to a Gene Ontology molecular function
Resource: http://www.geneontology.org/

Genes (20):
SLC1A2, SLC6A20, SLC1A3, SLC38A4, SLC6A1, SLC38A1, SLC6A8, SLC1A7, SLC6A7, SLC6A11, SLC6A6, SLC38A2, SLC6A14, SLC6A13, SLC38A3, SLC6A15, SLC6A12, SLC6A9, SLC1A1, SLC1A6

Gene set: Amino Acid:Sodium Symporter Activity (GO:0005283)
